Organism: Caenorhabditis elegans
Source: Gene Ontology annotations
Aspect: cellular component
Evidence codes: IBA biological aspect of ancestor; IEA electronic annotation; ISS sequence or structural similarity

Genes annotated directly (3):
- C35D10.10 (Thioredoxin-related transmembrane protein 2 homolog): is active in, IBA
- mboa-7 (Membrane-bound acylglycerophosphatidylinositol O-acyltransferase mboa-7): is active in, IBA | located in, ISS PMID:18094042
- pdzd-8 (PDZ Domain containing): is active in, IBA | located in, IEA

GO term: mitochondria-associated endoplasmic reticulum membrane contact site
A zone of apposition between endoplasmic-reticulum and mitochondrial membranes, structured by bridging complexes. These contact sites are thought to facilitate inter-organelle calcium and phospholipid exchange.
Identifier: GO:0044233
Synonyms: endoplasmic reticulum-mitochondrion membrane contact site; ER-mitochondrion membrane contact site; mitochondria-associated ER membrane; mitochondria-associated membrane; mitochondria-endoplasmic reticulum (ER) contact
Parent terms: is a organelle membrane contact site
